Organism: Homo sapiens
Source: Human Phenotype Ontology gene annotations

Genes with this phenotype in their diseases (18):
- KLRC4 (killer cell lectin like receptor C4): Behçet disease (ORPHA:117, frequent)
- IL12A-AS1 (IL12A antisense RNA 1): Behçet disease (ORPHA:117, frequent)
- SERPINC1 (serpin family C member 1): Hereditary thrombophilia due to congenital antithrombin deficiency (ORPHA:82, frequent)
- UBAC2 (UBA domain containing 2): Behçet disease (ORPHA:117, frequent)
- CCR1 (C-C motif chemokine receptor 1): Behçet disease (ORPHA:117, frequent)
- PROS1 (protein S): thrombophilia due to protein S deficiency, autosomal recessive (OMIM:614514); thrombophilia due to protein S deficiency, autosomal dominant (OMIM:612336)
- C4A (complement C4A (Chido/Rodgers blood group)): Behçet disease (ORPHA:117, frequent)
- STAT4 (signal transducer and activator of transcription 4): Behçet disease (ORPHA:117, frequent)
- IL23R (interleukin 23 receptor): Behçet disease (ORPHA:117, frequent)
- MEFV (MEFV innate immunity regulator, pyrin): Behçet disease (ORPHA:117, frequent)
- ERAP1 (endoplasmic reticulum aminopeptidase 1): Behçet disease (ORPHA:117, frequent)
- IFNGR1 (interferon gamma receptor 1): Behçet disease (ORPHA:117, frequent)
- HLA-B (major histocompatibility complex, class I, B): Behçet disease (ORPHA:117, frequent)
- FAS (Fas cell surface death receptor): Behçet disease (ORPHA:117, frequent)
- IL10 (interleukin 10): Behçet disease (ORPHA:117, frequent)
- PROC (protein C, inactivator of coagulation factors Va and VIIIa): thrombophilia due to protein C deficiency, autosomal recessive (OMIM:612304); thrombophilia due to protein C deficiency, autosomal dominant (OMIM:176860)
- TLR4 (toll like receptor 4): Behçet disease (ORPHA:117, frequent)
- IL12A (interleukin 12A): Behçet disease (ORPHA:117, frequent)

Phenotype: Superficial thrombophlebitis
Inflammation of a superficial vein associated with venous thrombosis (blood clot formation within the vein).
Identifier: HP:0002638
Parent terms: is a Thrombophlebitis
